Organism: Drosophila melanogaster
Source: FlyEnrichr library GO Biological Process GeneRIF Predicted zscore
Set type: genes predicted for the term from their co-expression with genes already linked to it

Genes (43):
- Acn (Acinus)
- bowl (brother of odd with entrails limited)
- brk (brinker)
- Cap-H2 (Chromosome associated protein H2)
- ci (cubitus interruptus)
- CtBP (C-terminal Binding Protein)
- Dlish (Dachs ligand with SH3s)
- ds (dachsous)
- ec (echinus)
- ed (echinoid)
- emc (extra macrochaetae)
- en (engrailed)
- Eogt (EGF-domain O-GlcNAc transferase)
- esn (espinas)
- Fas3 (Fasciclin 3)
- fj (four-jointed)
- ft (fat)
- fz2 (frizzled 2)
- gbb (glass bottom boat)
- grh (grainy head)
- ihog (interference hedgehog)
- Inx2 (Innexin 2)
- Inx3 (Innexin 3)
- Lam (Lamin)
- mth (methuselah)
- mthl5 (methuselah-like 5)
- N (Notch)
- Nrx-IV (Neurexin IV)
- pod1 (pod1 coronin)
- Psi (P-element somatic inhibitor)
- robo2 (roundabout 2)
- sd (scalloped)
- Ser (Serrate)
- sinu (sinuous)
- Src42A (Src oncogene at 42A)
- su(f) (suppressor of forked)
- tara (taranis)
- tkv (thickveins)
- Tollo (tollo)
- tsh (teashirt)
- Vang (Van Gogh)
- wg (wingless)
- Wnt5 (Wnt oncogene analog 5)

Set: cellular modified amino acid catabolic process (GO:0042219)
